ubiquitin-protein transferase activator activity
Schizosaccharomyces pombe, Gene Ontology annotations

Binds to and increases the activity of a ubiquitin-protein transferase.

Identifier: GO:0097027
Parent terms: is a enzyme activator activity; is a ubiquitin-protein transferase regulator activity
Child terms with annotated genes: ubiquitin ligase activator activity (6)
Aspect: molecular function
Evidence codes: IDA direct assay; IEA electronic annotation; ISO sequence orthology

Genes annotated directly (2):
- cue1 (CUE domain-containing Cue1/4 family protein): enables, IDA PMID:31397327
- SPOM_SPAC57A7.15C (uncharacterized protein): enables, ISO (has input ubc16; part of protein import into peroxisome matrix, receptor recycling)

Genes annotated directly: enables, IEA (5):
fzr2, fzr3, mfr1, slp1, srw1

Further genes annotated to more specific terms (1):
pex12
